Organism: Caenorhabditis elegans
Source: WormBase anatomy annotations

Genes expressed here (4):
- egl-18 (Putative transcription factor egl-18): WBPaper00004833 | enriched, WBPaper00061340
- elt-6 (Transcription factor elt-6): WBPaper00004833
- hcp-3 (Histone H3-like centromeric protein hcp-3): uncertain, WBPaper00005281
- ten-1 (EGF-like domain-containing protein;Teneurin-1;Tox-GHH domain-containing protein): WBPaper00025239

Genes expressed here: WBPaper00040986 (6):
cdc-5L ceh-41 die-1 lin-32 mnm-2 zip-8

Genes expressed here: enriched, WBPaper00061340 (299):
acr-16, agt-1, air-1, air-2, ape-1, arch-1, asfl-1, asm-2, asp-4, aspm-1, atg-16.2, atg-4.1, B0198.3, B0511.11, bah-1, bed-2, blos-9, bmk-1, C03A7.2, C03B1.7, C06E1.9, C06E7.4, C08B11.9, C08F1.10, C09H10.5,
C10A4.1, C17E4.10, C24H12.1, C24H12.2, C34F6.9, C43D7.8, C44F1.1, C48D5.3, C49C3.7, C52E4.7, cav-1, cdc-25.2, cdk-1, cdk-7, cdk-8, cdl-1, cdt-1, ced-5, ceh-30, ceh-31, ceh-43, ces-2, cki-1, clec-266, cnd-1,
coh-1, csp-3, cutl-29, cutl-9, cyk-4, cyp-13A2, D1086.3, D2096.5, daf-16, dars-2, ddr-2, del-4, dma-1, dnj-23, dpl-1, dpt-1, E01G4.5, ebp-2, egli-1, eif-2alpha, ekl-6, elt-4, F01D4.5, F08F8.10, F10E7.1,
F13H8.8, F14B8.6, F15D3.9, F17E5.2, F18A12.2, F18H3.1, F23B12.4, F26F4.8, F32E10.5, F32E10.9, F33H2.2, F33H2.3, F33H2.6, F35D2.3, F37C12.10, F38A5.2, F40F11.3, F40G9.14, F40G9.15, F40G9.6, F42A6.6, F45D11.5, F46E10.2, F52B11.2, F52B5.7,
F53A2.9, F53H2.3, F54D5.5, F55A11.4, F56A8.4, F59B2.8, F59E12.1, fbxb-10, fbxb-100, fbxb-37, fbxb-42, fbxb-43, fbxb-66, fbxb-70, fbxb-71, fbxb-74, fbxb-75, fbxb-98, fbxc-19, fbxc-28, fbxc-29, fbxc-47, fis-2, flh-3, gmn-1,
gtf-2H4, H03G16.5, H04M03.3, H14E04.2, H43I07.1, hil-2, hil-7, his-24, his-34, his-48, hlh-14, hlh-2, hlh-34, hmg-1.1, hmg-1.2, hmg-6, hpo-9, htz-1, hum-7, inft-2, irld-61, K02A11.2, K04G7.1, kbp-1, kbp-5,
klp-19, knl-1, knl-2, lips-10, lips-17, M02D8.3, maa-1, mab-20, mat-3, mcm-4, mdf-2, metl-9, mib-1, mix-1, mlst-8, mob-4, moc-1, mog-5, msp-78, mxl-1, ndc-80, nlp-57, nosr-1, npp-26, npr-16,
orc-5, otub-1, pdr-1, phm-2, pigq-1, piki-1, pinn-1, pis-1, plk-1, plp-2, pole-2, pop-1, pph-4.1, ppm-1.D, pptr-2, pqbp-1.2, pqn-63, pros-1, pssy-1, pyr-1, R07B1.5, R07B1.6, R11E3.2, R13A5.11, R74.7,
rba-1, rbbp-5, reps-1, rfc-2, rnh-1.0, rnp-2, rotr-1, rsa-2, rsef-1, rtcb-1, sas-5, set-3, skr-19, skr-20, skr-21, sld-5, sox-2, spe-58, srh-217, sri-67, sti-1, swsn-2.2, T01G5.7, T02C1.2, T04H1.5,
T05F1.4, T05G5.4, T09B9.1, T10E9.1, T10F2.2, T16A1.10, T28A8.6, T28B8.1, tag-322, tag-65, tat-3, tbb-4, tbc-14, toe-2, tpxl-1, trip-4, trmt-6, ttr-18, ubh-1, ugt-50, unc-129, unc-83, unc-86, ung-1, usip-1,
vab-3, W02D7.5, W02D9.2, W03G11.4, W04A8.4, W04A8.6, W05H12.2, W09H1.4, W10D9.1, wapl-1, wrn-1, Y106G6D.5, Y106G6E.4, Y106G6H.6, Y113G7B.28, Y11D7A.3, Y17G7B.21, Y17G9B.11, Y34D9A.7, Y37E3.30, Y38C1AA.1, Y38F1A.8, Y43E12A.3, Y45F3A.9, Y45G5AM.7,
Y48G8AL.15, Y50D4C.5, Y50E8A.5, Y53H1A.2, Y54G2A.36, Y57A10B.6, Y59A8B.24, Y60A3A.16, Y69H2.7, Y71F9AL.6, Y71F9AL.7, Y75B8A.18, Y75B8A.8, Y92H12BL.1, Y94H6A.3, yju-2, ZC21.10, ZK1098.11, ZK1290.5, ZK354.3, ZK512.1, ZK909.6, ZK930.6, ZK938.11

Structure: ABplaaaaaa
embryonic cell
Identifier: WBbt:0006330
Parent terms: is a embryonic cell
